Set: pemphigus
Species: Homo sapiens
Database: Harmonizome dataset GWASdb SNP-Disease Associations
Link: http://jjwanglab.org/gwasdb/gwasdb2/gwasdb2/go_trait/DOID:9182
Set type: disease
Association: gene-disease associations by manual GWAS curation
Measurement: genetic association by data aggregation from genome-wide association and other genetic association studies

Genes (14):
- BTNL2 (butyrophilin like 2)
- MICB (MHC class I polypeptide-related sequence B)
- NOTCH4 (notch receptor 4)
- HCG26 (HLA complex group 26)
- WHR1 (winged helix repair factor 1)
- HCG23 (HLA complex group 23)
- TNXB (tenascin XB)
- ATF6B (activating transcription factor 6 beta)
- MSH5 (mutS homolog 5)
- HSPA1L (heat shock protein family A (Hsp70) member 1 like)
- SLC44A4 (solute carrier family 44 member 4)
- ST18 (ST18 C2H2C-type zinc finger transcription factor)
- CDSN (corneodesmosin)
- TAP2 (transporter 2, ATP binding cassette subfamily B member)
